OR8H2 (Homo sapiens): relations recorded in curated interaction databases

OR8H2 interacts with BAG3 (BioGRID) [PMID 23824909]; SMARCA2 (BioGRID) [PMID 31753913].